Organism: Xenopus tropicalis
Source: Gene Ontology annotations
Aspect: molecular function
Evidence codes: IBA biological aspect of ancestor

Genes annotated directly (2):
- nkiras2 (NFKB inhibitor interacting Ras like 2): enables, IBA
- nkiras1 (NFKB inhibitor interacting Ras-like 1): enables, IBA

GO term: GTPase activating protein binding
Binding to a GTPase activating protein.
Identifier: GO:0032794
Synonyms: GAP binding
Parent terms: is a protein binding
